BACH1 (BTB domain and CNC homolog 1)
Homo sapiens, ChEA3 tissue library, upper GI

Content: genes co-expressed with the factor in samples of this tissue

Co-expressed genes (300):
NMD3P1, H2BC27P, TLE1P1, SNRPCP8, RP11-317G22.2, DUTP8, EIF2S3B, RP11-200A13.2, LZTS1, CTD-3035D6.1, RP11-463O9.1, RPL35AP35, PSMA2P3, BAAT, MRPS17P1, AP000721.4, STEAP1B, TRPC3, DUSP16, INHBE, TAS2R18P, FKBPL, RPL36AP51, RP11-404P21.8, RARS2,
CDH12P1, CDH12P3, RP11-974F13, RP11-974F13.1, VWA8, TP53BP2, ZNF736P9Y, GPD2, CDH12P4, RPL22P22, GABPA, SP1, PCDHB18P, SPDYE12, SSX5, HSPB1P1, RPL12P10, RPS5P2, RP11-80I15.1, LSM12P1, APOL3, ATP8B5P, RPL7P20, E2F7, RP11-214N15.5,
MTND1P9, LIG1, RP11-548N1.1, RP11-255H23.2, ANKRD17, SPATA31G1, SMTNL2, CBLL1, EFHD1, RP11-242C24.2, RPSAP21, MAK, SNURF, RP11-1070B7.1, DST, RP11-490K7.4, BRCA2, AC007875.2, AC004985.12, PAG1, CTD-2503O16.1, EEF1A1P30, RP11-1134I14.2, JAK2, AC005189.6,
G3BP1, U40455.1, RPS4XP4, XCR1, ATRNL1, RPL23AP46, GOLPH3L, MTMR1, RPL29P30, PEX1, HUWE1, ARHGAP5, RP11-90D4.4, RP11-385J1.3, FAT1, SAMD4A, RP11-341D18.6, HTRA3, RAD18, CTC-325H20.7, NIN, RP11-849H4.2, NOS3, RP11-386M24.4, MACF1,
AHNAK, NIPAL2, H2AC14, RP1-37M3.8, ZBTB1, UHMK1, OR2A42, PCDHGB7, SLC67A1-AS, USP34, GPD1L, AD000091.3, TEC, RP5-1092L12.2, RANBP9, HECTD1, ABCD1, RP11-603K19.1, ARPP19, PASK, DMBX1, STT3B, UBA7, DCHS2, RP11-269G24.8,
WWC2, NPM1P17, ZNF460, DOCK1, FOSL2, H2AC13, CTD-2262B20.1, ASPH, BIRC6, RP11-149F8.3, PARM1, UTRN, RP11-442P12.2, RP11-467H10.1, RP11-324F21.1, AKAP13, RANBP2, MAPK6P3, TAS2R19, HMGN1P3, ARL6IP1P2, EIF4EP5, ABLIM1, RP11-715L17.1, RPL7AP8,
ZNF367, VPS13A, OTUD4, HNRNPA1P16, USP9X, CTD-2540L5.9, BRMS1L, SH3BGRL, H4C4, CASC3, ZNF142, BMP6, IGF2R, KMT2C, VPS13D, ITPR1, LARP1BP1, RNF169, RP11-272L13.4, PCDHGA11, RP11-311B14.1, PCDHGB3, LDLRAD4, SS18, GLUL,
GABRB1, CTNNB1, PPP1CB, CLIC4, CTNND1, THUMPD2, ITGAV, ANO6, TNN, HIPK3, SDC2, LRP1, SETP9, DOCK9, AC019070.1, JSRP1, HEATR1, FAM135A, HIVEP2, SKI, CHPF2, SLC12A4, SEC14L2, ARRDC4, AFF4,
TRIP12, PLCG2, POLG, SHISA7, BMAL1, LRBA, AP004289.2, H3C2, QRSL1P3, RP11-712B9.6, BLTP1, PREB, LHFPL2, VPS54, PDGFRA, AC124914.3, RPL23AP23, MDN1, BMP2KL, GLRB, DNAJC13, RAPGEF3, AC002366.3, EIF4B, RPL7P19,
EIF4EBP2, EFCAB14, UBR5, GS1-115G20.2, IBSP, IL6ST, EEF1A1P4, SACK1A, MTRNR2L8, LAMC1, FRYL, TREM2, SEPSECS, NCAPG, FAM185A, ITPR2, ELAPOR2, PTTG1P1, DNHD1, ATM, TAPBPL, CSDE1, GUSBP4, AC097721.1, EMC9,
TCF19, TJP1, RP11-775J23.2, SPP1, GPR52, LNPEP, CDK6, MARK2P8, RP11-225N10.3, AC013264.1, PAM, SMG1, RP11-674I16.1, ME1, RP11-548K12.1, TMTC2, RP11-767L7.1, ZNF623, COL12A1, GJA1P1, DYNC1H1, MBNL1, ST6GALNAC3, SNRPGP18, PRDX3P1,
MAPK14, RPL23AP35, TMEM14EP, TAS2R3, UBR4, RP11-430C7.2, VPS13B, DPY19L2P2, VPS4A, NOTCH2, RP3-486D24.1, TTC41P, GAN, SEL1L, SYNE2, EDNRA, ATP11B, LIFR, ATL3, FREM1, RP11-673D15.9, DUTP7, TAF5L, A2M, PANK3
